Organism: Homo sapiens
Source: Harmonizome dataset Reactome Pathways 2024
Set type: pathway
Association: protein-pathway associations from curated pathways
Measurement: association by literature curation

Genes (58):
HEY2 CCNC KAT2B UBB FBXW7 DLL1 NEURL1B HDAC9 HDAC7 PSEN2 APH1A HEYL TBL1X HDAC8 MAML3 HDAC5 HEY1 CUL1 ADAM10 NOTCH1 UBC MYC SNW1 MAML2 JAG2
HDAC6 HES5 HDAC3 HDAC10 APH1B PSENEN MIB2 SKP1 HES1 NCOR2 CDK8 PSEN1 HDAC2 TBL1XR1 NEURL1 EP300 UBA52 RPS27A MIB1 DLL4 MAML1 NCSTN RBPJ CREBBP MAMLD1
HDAC4 NCOR1 HDAC11 HDAC1 KAT2A RBX1 JAG1 ADAM17

Gene list: Constitutive Signaling by NOTCH1 HD+PEST Domain Mutants
Link: https://reactome.org/PathwayBrowser/#/R-HSA-2894862
